neurodegeneration with brain iron accumulation 4
Mus musculus, Rat Genome Database disease ontology annotations

A neurodegeneration with brain iron accumulation that has material basis in autosomal recessive inheritance of mutation in the C19orf12 gene on chromosome 19q12.

Identifier: DOID:0110738
Synonyms: MITOCHONDRIAL PROTEIN-ASSOCIATED NEURODEGENERATION; MPAN; NBIA4; NBIA due to C19orf12 mutation; neurodegeneration with brain iron accumulation due to C19orf12 mutation; neurodegeneration with brain iron accumulation type 4
Parent terms: is a autosomal recessive disease; is a neurodegeneration with brain iron accumulation
Evidence codes: IAGP association of genotype and phenotype; ISO sequence orthology

Genes annotated directly (1):
- 1600014C10Rik (RIKEN cDNA 1600014C10 gene): IAGP from MouseDO; ISO from OMIM; ISO from ClinVar PMID:17576681
